pupal abdomen
Drosophila melanogaster, Alliance of Genome Resources curated wild-type expression

The most posterior tagma of the pupal body.

Identifier: FBbt:00005391
Parent terms: is a abdomen; is a pupal tagma

Genes expressed here (1):
- Kr (Kruppel): (pharate adult stage, in situ reporter) PMID:10704882
